negative regulation of reproductive process (GO:2000242)
Rattus norvegicus, miEAA, GO Annotations indirect mature

microRNAs (3):
rno-miR-193b-3p, rno-miR-1-3p, rno-miR-98-5p
